# Esotropia

Organism: Homo sapiens
Source: Enrichr library Rare Diseases GeneRIF ARCHS4 Predictions
Set type: genes associated with a disease
Resource: https://www.ncbi.nlm.nih.gov/gene/about-generif

Genes (200):
ABLIM2, ACSL6, ADAM11, ADGRB2, AK5, AKAP6, ANK2, ANKS1B, APBA1, APBB1, APLP1, ARHGEF4, ARNT2, ASPNAT, ATP1A2, ATP1A3, ATP2B2, ATP2B3, ATP6V0A1, B3GAT1, B4GAT1, BMERB1, BRSK1, BSN, CA11,
CABP1, CACNB1, CADM2, CADM3, CAMK2A, CAMK2B, CAMK2N1, CCK, CD99L2, CEND1, CHD5, CHRM1, CLCN4, CLIP3, CPLX1, CPLX2, CPNE6, CREG2, CTIF, DDN, DIP2C, DIRAS2, DLG2, DLG4, DLGAP1,
DNAJC6, DNM1, DOCK3, DPP6, DTNA, ENO2, EPB41L1, FAIM2, FAM163B, FAM219A, FBXL16, GABBR1, GABBR2, GABRA1, GABRA4, GABRD, GABRG2, GALNT17, GDI1, GNAO1, GPRC5B, GRIN1, GRIN2A, HCN1, HCN2,
HPCA, HPCAL4, IDS, KCNA2, KCNC1, KCNC2, KCNH3, KCNJ4, KCNJ9, KCNS1, KCNT1, KIAA1549L, KIF1A, KIF1B, KIF5A, KLC2, KNDC1, LGI3, LONRF2, LYNX1, MAP1A, MAP2, MAP3K10, MAPK8IP1, MAPK8IP2,
MAPRE3, MTURN, NAPB, NCDN, NDRG2, NDRG4, NEURL1, NFASC, NGEF, NPDC1, NPTXR, NRCAM, NYAP1, OLFM1, PACSIN1, PALM, PCDHGC5, PEX5L, PHF24, PHYHIP, PIANP, PNCK, PNMA2, PNMA8B, PPP2R2C,
PPP2R5B, PREPL, PRKAR1B, PRKCG, PRRT1, PRRT2, PSD, PSD3, PTPN5, QDPR, RAB3A, RAB40B, RAB6B, RAPGEF4, RASGRF1, RBFOX1, RBFOX3, RIMS3, RP5-1187M17.10, RPH3A, RTL8C, RUNDC3A, SCAMP5, SCD5, SCN1B,
SCN2A, SCN2B, SCN3B, SEPTIN4, SEPTIN5, SERPINI1, SHISA4, SLC12A5, SLC17A7, SLC1A2, SLC22A17, SLC24A2, SLC6A1, SLC6A17, SLC6A7, SLC8A2, SMIM43, SNAP25, SNAP91, SNCB, SNPH, SPTBN4, SRCIN1, ST8SIA5, STX1A,
STX1B, STXBP1, SULT4A1, SV2B, SYN1, SYN2, SYNGR1, SYP, SYT1, SYT11, TEF, THRA, TMEM130, TMEM151B, TMEM240, TMEM59L, TMOD2, TPPP, TSPAN7, TTLL7, TUBB4A, UNC13A, VAMP2, VSNL1, ZNF365
